# PMC9712627-supp Gr.276409.121 Supplemental Table S8.xlsx-Microglia Gene sets-HAM DOWN Srinivasan 2021

Organism: Homo sapiens
Source: Enrichr library Rummagene signatures
Set type: gene sets mined from supplementary tables of open-access papers
Resource: https://rummagene.com/

Labelled down (16):
ASTN1 CECR2 GLT1D1 GRIA2 IGSF10 MEIS1 MOV10L1 NIN PTPRZ1 RIMS2 SELENBP1 SERPINF1 TLN2 TNFRSF21 ZBTB8B ZNF532

Study: PMC9712627
